Organism: Mus musculus
Source: SMPDB, Enrichment Map gene sets
Note: members projected from human orthologs

Genes (6):
Fbp2, Tpi1, Pfkm, Hk1, Aldob, Aldoc

Pathway: Fructose and Mannose Degradation
Identifier: SMP0063614
